GO term: AMPA glutamate receptor activity
Species: Canis lupus familiaris
Database: Gene Ontology annotations
Description: An ionotropic glutamate receptor activity that exhibits fast gating by glutamate and acts by opening a cation channel permeable to sodium, potassium, and, in the absence of a GluR2 subunit, calcium.
Identifier: GO:0004971
Synonyms: alpha-amino-3-hydroxy-5-methyl-4-isoxazole propionate selective glutamate receptor activity; AMPA receptor activity
Parent terms: is a glutamate-gated receptor activity
Aspect: molecular function
Evidence codes: IBA biological aspect of ancestor; IEA electronic annotation

Genes annotated directly (4):
- GRIA3 (glutamate ionotropic receptor AMPA type subunit 3): enables, IBA; IEA
- GRIA1 (glutamate ionotropic receptor AMPA type subunit 1): enables, IBA; IEA
- GRID1 (glutamate ionotropic receptor delta type subunit 1): enables, IBA
- GRID2 (glutamate ionotropic receptor delta type subunit 2): enables, IBA
